Organism: Homo sapiens
Source: miEAA, NPInter mature

microRNAs (13):
- hsa-miR-129-5p
- hsa-miR-133b
- hsa-miR-134-5p
- hsa-miR-155-3p
- hsa-miR-29a-5p
- hsa-miR-29b-2-5p
- hsa-miR-3118
- hsa-miR-323a-3p
- hsa-miR-423-5p
- hsa-miR-450a-1-3p
- hsa-miR-486-3p
- hsa-miR-490-3p
- hsa-miR-6835-3p

microRNA set: TIMM21
